# kinase binding (GO:0019900)

Organism: Caenorhabditis elegans
Source: WormEnrichr library GO Molecular Function GeneRIF
Set type: genes linked to the term through PubMed papers that mention both

Genes (16):
act-1, cdc-42, ces-1, cpb-3, daf-16, dop-3, gld-1, grk-2, ksr-1, lin-45, mpk-1, nca-2, par-3, pig-1, sid-3, skn-1
